Gene list: weibel-palade body
Species: Homo sapiens
Database: Harmonizome dataset COMPARTMENTS Text-mining Protein Localization Evidence Scores
Description: A large, elongated, rod-shaped secretory granule characteristic of vascular endothelial cells that contain a number of structurally and functionally distinct proteins, of which the best characterized are von Willebrand factor (VWF) and P-selectin. Weibel-Palade bodies are formed from the trans-Golgi network in a process that depends on VWF, which is densely packed in a highly organized manner, and on coat proteins that remain associated with the granules. Upon cell stimulation, regulated exocytosis releases the contained proteins to the cell surface, where they act in the recruitment of platelets and leukocytes and in inflammatory and vasoactive responses. (Gene Ontology, GO_0033093)
Set type: cellular component
Association: protein-cellular component associations from automated text-mining of biomedical literature
Measurement: association by text-mining

Genes (87):
VWF, F8, SELP, ANGPT2, ADAMTS13, HBA2, HBA1, CD34, RAB27A, CD63, SELE, STXBP5, CXCL8, AFTPH, PLAT, MMRN1, CDH5, ACE, RALA, MCAM, SELPLG, ECE1, PROM1, VCAM1, MAMDC4,
ICAM1, RALGDS, FN1, KDR, KLF2, RAB3D, LYVE1, NOS3, ANGPT1, FLT1, TSR2, RAB37, FUT9, IGFBP7, SYTL4, CCL26, RAP2B, PDPN, SAR1A, ARF3, RAB1B, THBD, TIE1, F7, VEGFA,
EDN1, STXBP3, RAB15, TNFRSF11B, GABRA1, STX2, FUT6, ANXA8, NSF, IL11, CLEC11A, ENG, PRKD2, ECE2, PLG, PROX1, F2R, SYNRG, TFPI, STX4, S100A10, C2, TSR1, SNX17, TNF,
DKK3, ECM1, IGLL5, F2RL1, VEZF1, FGF1, CLCN2, CD36, S1PR3, CACNA1G, EDA, APLNR
